Organism: Caenorhabditis elegans
Source: WormEnrichr library GO Molecular Function AutoRIF
Set type: genes linked to the term through PubMed papers that mention both

Genes (47):
arg-1, ckr-2, crh-1, egl-30, egl-6, egl-8, F46C5.9, fbf-1, fbf-2, flp-15, flp-18, flp-19, flp-21, fog-1, fog-3, frpr-3, fshr-1, gcy-35, gcy-36, gcy-9, glb-33, glb-5, gsa-1, hif-1, hlh-30,
irk-1, kin-2, mef-2, mxl-3, nlp-12, nlp-3, npr-1, npr-17, npr-3, npr-4, pde-1, ser-7, srh-234, tax-2, tax-4, tyra-3, unc-13, unc-30, unc-31, unc-55, unc-73, vem-1

Set: neuropeptide receptor binding (GO:0071855)
